microRNA set: GO0030818 negative regulation of camp biosynthetic process
Species: Mus musculus
Database: miEAA, miRWalk GO mature

microRNAs (8):
mmu-let-7b-5p, mmu-miR-19b-3p, mmu-miR-223-3p, mmu-miR-301b-3p, mmu-miR-324-3p, mmu-miR-340-5p, mmu-miR-34b-5p, mmu-miR-7b-5p
